Organism: Homo sapiens
Source: Harmonizome dataset GO Biological Process Annotations 2025
Set type: biological process
Association: gene-biological process associations from curated gene annotations
Measurement: association by literature curation

Genes (35):
AGPAT3, AGPAT4, AGPAT5, DCK, FITM1, FITM2, FLVCR1, GK, GK2, GK3, GK5, GPHN, IP6K1, IP6K2, IP6K3, IPMK, IPPK, ITPKA, ITPKB, ITPKC, LPCAT1, MBOAT1, MOCOS, MOCS2, MUSK,
PCYT2, PIP5K1A, PM20D1, PNPO, PPIP5K1, PPIP5K2, TKT, TPI1, TPK1, UBL4A

Gene set: organophosphate biosynthetic process
The chemical reactions and pathways resulting in the biosynthesis of deoxyribose phosphate, the phosphorylated sugar 2-deoxy-erythro-pentose. (Gene Ontology, GO_0090407)
Link: http://amigo.geneontology.org/amigo/term/GO:0090407
